# regulation of cell-matrix adhesion

Organism: Homo sapiens
Source: Gene Ontology annotations
Aspect: biological process
Evidence codes: IBA biological aspect of ancestor; IDA direct assay; IEA electronic annotation; IMP mutant phenotype; ISS sequence or structural similarity

Any process that modulates the frequency, rate or extent of attachment of a cell to the extracellular matrix.

Genes annotated directly (10):
- MINK1 (misshapen like kinase 1): involved in, IMP PMID:15469942
- THY1 (Thy-1 cell surface antigen): involved in, IMP PMID:9749990
- PTK2B (protein tyrosine kinase 2 beta): involved in, IEA
- PTK2 (protein tyrosine kinase 2): involved in, IEA
- EMP2 (epithelial membrane protein 2): involved in, IBA; IEA
- PIK3CB (phosphatidylinositol-4,5-bisphosphate 3-kinase catalytic subunit beta): acts upstream of or within, IMP PMID:25139353
- NF1 (neurofibromin 1): involved in, ISS
- TSC1 (TSC complex subunit 1): involved in, IMP PMID:10806479
- BST1 (bone marrow stromal cell antigen 1): involved in, IDA (has input integrin complex) PMID:15328157
- PKHD1 (PKHD1 ciliary IPT domain containing fibrocystin/polyductin): involved in, ISS

Further genes annotated to more specific terms (117):
- PLEKHA2 (pleckstrin homology domain containing A2)
- JAG1 (jagged canonical Notch ligand 1)
- ACER2 (alkaline ceramidase 2)
- ACTG1 (actin gamma 1)
- IQSEC1 (IQ motif and Sec7 domain ArfGEF 1)
- PTEN (phosphatase and tensin homolog)
- MAP4K4 (mitogen-activated protein kinase kinase kinase kinase 4)
- POSTN (periostin)
- SDC4 (syndecan 4)
- ABL1 (ABL proto-oncogene 1, non-receptor tyrosine kinase)
- LIMCH1 (LIM and calponin homology domains 1)
- ANKRD28 (ankyrin repeat domain 28)
- PLPP3 (phospholipid phosphatase 3)
- SRC (SRC proto-oncogene, non-receptor tyrosine kinase)
- ROCK1 (Rho associated coiled-coil containing protein kinase 1)
- SFRP1 (secreted frizzled related protein 1)
- ROCK2 (Rho associated coiled-coil containing protein kinase 2)
- RAB40C (RAB40C, member RAS oncogene family)
- PPM1F (protein phosphatase, Mg2+/Mn2+ dependent 1F)
- DMTN (dematin actin binding protein)
- APOD (apolipoprotein D)
- CCR7 (C-C motif chemokine receptor 7)
- CFL1 (cofilin 1)
- CASK (calcium/calmodulin dependent serine protein kinase)
- UTRN (utrophin)
- SMAD3 (SMAD family member 3)
- RIN2 (Ras and Rab interactor 2)
- DISC1 (DISC1 scaffold protein)
- FAM107A (family with sequence similarity 107 member A)
- SERPINE1 (serpin family E member 1)
- OSBPL3 (oxysterol binding protein like 3)
- VCL (vinculin)
- DLC1 (DLC1 Rho GTPase activating protein)
- CCL28 (C-C motif chemokine ligand 28)
- HPSE (heparanase)
- CIB1 (calcium and integrin binding 1)
- RCC2 (regulator of chromosome condensation 2)
- DMD (dystrophin)
- DUSP22 (dual specificity phosphatase 22)
- VEGFA (vascular endothelial growth factor A)
- LEF1 (lymphoid enhancer binding factor 1)
- PEAK1 (pseudopodium enriched atypical kinase 1)
- LDB1 (LIM domain binding 1)
- DUSP3 (dual specificity phosphatase 3)
- JUP (junction plakoglobin)
- MMP14 (matrix metallopeptidase 14)
- MACF1 (microtubule actin crosslinking factor 1)
- EPHA3 (EPH receptor A3)
- PHLDB2 (pleckstrin homology like domain family B member 2)
- CD3E (CD3 epsilon subunit of T-cell receptor complex)
- CCL21 (C-C motif chemokine ligand 21)
- CDH13 (cadherin 13)
- GREM1 (gremlin 1, DAN family BMP antagonist)
- RHOA (ras homolog family member A)
- CD36 (CD36 molecule (CD36 blood group))
- RASA1 (RAS p21 protein activator 1)
- MMP12 (matrix metallopeptidase 12)
- MIR939 (microRNA 939)
- CSF1 (colony stimulating factor 1)
- PLET1 (placenta expressed transcript 1)
- CCL25 (C-C motif chemokine ligand 25)
- EFNA5 (ephrin A5)
- GPM6B (glycoprotein M6B)
- MIR29C (microRNA 29c)
- SKAP1 (src kinase associated phosphoprotein 1)
- CDKN2A (cyclin dependent kinase inhibitor 2A)
- S100A10 (S100 calcium binding protein A10)
- RHOD (ras homolog family member D)
- CLASP1 (cytoplasmic linker associated protein 1)
- TEK (TEK receptor tyrosine kinase)
- COL16A1 (collagen type XVI alpha 1 chain)
- EFEMP2 (EGF-like fibulin extracellular matrix protein 2)
- CAPN2 (calpain 2)
- THBS1 (thrombospondin 1)
- PRKCA (protein kinase C alpha)
- EPHA1 (EPH receptor A1)
- FERMT1 (FERM domain containing kindlin 1)
- CUL5 (cullin 5)
- RAC1 (Rac family small GTPase 1)
- DAPK3 (death associated protein kinase 3)
- CLASP2 (cytoplasmic linker associated protein 2)
- FERMT2 (FERM domain containing kindlin 2)
- CORO1C (coronin 1C)
- VAPA (VAMP associated protein A)
- MIR92A1 (microRNA 92a-1)
- GFUS (GDP-L-fucose synthase)
- SLC9A1 (solute carrier family 9 member A1)
- NF2 (NF2, moesin-ezrin-radixin like (MERLIN) tumor suppressor)
- MYOC (myocilin)
- GDPD2 (glycerophosphodiester phosphodiesterase domain containing 2)
- NEXMIF (neurite extension and migration factor)
- PTPRJ (protein tyrosine phosphatase receptor type J)
- ADAM15 (ADAM metallopeptidase domain 15)
- FUT1 (fucosyltransferase 1 (H blood group))
- PLAU (plasminogen activator, urokinase)
- WNT4 (Wnt family member 4)
- HRG (histidine rich glycoprotein)
- ACVRL1 (activin A receptor like type 1)
- ITGB1BP1 (integrin subunit beta 1 binding protein 1)
- PTPRA (protein tyrosine phosphatase receptor type A)
- GSK3B (glycogen synthase kinase 3 beta)
- SLK (STE20 like kinase)
- CX3CL1 (C-X3-C motif chemokine ligand 1)
- SEMA3E (semaphorin 3E)
- CDK6 (cyclin dependent kinase 6)
- RRAS (RAS related)
- CAMSAP3 (calmodulin regulated spectrin associated protein family member 3)
- MIR192 (microRNA 192)
- TLN1 (talin 1)
- HOXA7 (homeobox A7)
- AJAP1 (adherens junctions associated protein 1)
- ARHGAP6 (Rho GTPase activating protein 6)
- RNF7 (ring finger protein 7)
- NRP1 (neuropilin 1)
- CEACAM6 (CEA cell adhesion molecule 6)
- DAG1 (dystroglycan 1)
- KDR (kinase insert domain receptor)

Identifier: GO:0001952
Parent terms: is a regulation of cell-substrate adhesion
Regulates: regulates cell-matrix adhesion
Child terms with annotated genes: negative regulation of cell-matrix adhesion (42); positive regulation of cell-matrix adhesion (57); regulation of focal adhesion assembly (69); regulation of endothelial cell-matrix adhesion (9); regulation of smooth muscle cell-matrix adhesion (4)
